# Myricitrin

Organism: Homo sapiens
Source: DSigDB
Evidence: PubChem bioassay activity

Targets (20):
- ABL1 (ABL proto-oncogene 1, non-receptor tyrosine kinase)
- ALPL (alkaline phosphatase, biomineralization associated)
- BAZ2B (bromodomain adjacent to zinc finger domain 2B): Potency 50.1187 uM
- DLD (dihydrolipoamide dehydrogenase)
- EHMT2 (euchromatic histone lysine methyltransferase 2): Potency 44.6684 uM
- FEN1 (flap structure-specific endonuclease 1): Potency 2.2387 uM; Potency 3.0131 uM
- GAA (alpha glucosidase): Potency 3.1623 uM
- GFER (growth factor, augmenter of liver regeneration)
- GSTO1 (glutathione S-transferase omega 1)
- MCL1 (MCL1 apoptosis regulator, BCL2 family member)
- MPI (mannose phosphate isomerase): IC50 30.965 uM
- P4HB (prolyl 4-hydroxylase subunit beta): AC50_uM 9.8 uM
- PAFAH1B3 (platelet activating factor acetylhydrolase 1b catalytic subunit 3)
- POLI (DNA polymerase iota): Potency 50.1187 uM
- POLK (DNA polymerase kappa): Potency 1.6834 uM; Potency 25.1189 uM
- PREPL (prolyl endopeptidase like)
- PRMT1 (protein arginine methyltransferase 1)
- PSIP1 (PC4 and SRSF1 interacting protein 1): IC50 1.642 uM; IC50 8.246 uM
- RIN1 (Ras and Rab interactor 1)
- UBE2N (ubiquitin conjugating enzyme E2 N)
